microRNA: mmu-miR-5129-5p
Species: Mus musculus
Database: DIANA-TarBase v9

Targets supported by HITS-CLIP (5):
Cbx4, Eif4g2, Capzb, Afg1l, Dusp5
